# CYROMAZINE

Organism: Homo sapiens
Source: DSigDB
Evidence: PubChem bioassay activity

Targets (2):
- AHR (aryl hydrocarbon receptor): AhR Potency (uM) 58.0045 uM
- HSPB1 (heat shock protein family B (small) member 1): Potency 48.9662 uM
